Organism: Mus musculus
Source: Gene Ontology annotations
Aspect: biological process
Evidence codes: IMP mutant phenotype

Genes annotated directly (2):
- Bax (BCL2-associated X protein): acts upstream of or within, IMP PMID:7569956
- Rag2 (recombination activating gene 2): acts upstream of or within, IMP (occurs in spleen) PMID:9052834; IMP (occurs in bone marrow) PMID:9052834

GO term: B cell homeostatic proliferation
The non-specific expansion of B cell populations within a whole or part of an organism to reach to a total number of B cells which will then remain stable over time in the absence of an external stimulus.
Identifier: GO:0002358
Synonyms: B lymphocyte homeostatic proliferation; B-cell homeostatic proliferation; B-lymphocyte homeostatic proliferation
Parent terms: is a B cell proliferation; part of homeostatic process
